Organism: Homo sapiens
Source: MSigDB 2026.2.Hs, GO biological process

Members (7):
- IL6 (interleukin 6)
- CASP3 (caspase 3)
- BAX (BCL2 associated X, apoptosis regulator)
- ENDOG (endonuclease G)
- DFFB (DNA fragmentation factor subunit beta)
- DFFA (DNA fragmentation factor subunit alpha)
- CIDEA (cell death inducing DFFA like effector a)

Gene list: GOBP_REGULATION_OF_DNA_CATABOLIC_PROCESS
regulation of DNA catabolic process
Exact source: GO:1903624
